# increased mitotic index

Organism: Mus musculus (genes given as human orthologs)
Source: Harmonizome dataset MPO Gene-Phenotype Associations
Set type: phenotype
Association: gene-phenotype associations from phenotyping studies of knockout mice
Measurement: association by various assays depending on phenotype

increased number of cells in G2/M phase (Mammalian Phenotype Ontology, MP_0004760)

Genes (8):
- AURKA (aurora kinase A)
- B4GALT1 (beta-1,4-galactosyltransferase 1)
- EDNRB (endothelin receptor type B)
- KAT8 (lysine acetyltransferase 8)
- MRE11 (MRE11 double strand break repair nuclease)
- NUSAP1 (nucleolar and spindle associated protein 1)
- PAX3 (paired box 3)
- SIRT1 (sirtuin 1)

Link: http://www.informatics.jax.org/searches/Phat.cgi?id=MP:0004760
